Organism: Canis lupus familiaris
Source: Gene Ontology annotations
Aspect: biological process
Further genes annotated only to more specific terms: 369
Evidence codes: IBA biological aspect of ancestor; IEA electronic annotation; IMP mutant phenotype; ISS sequence or structural similarity

Genes annotated directly (6):
- CBLL1 (Cbl proto-oncogene like 1): involved in, IBA; IEA
- PDPN (podoplanin): involved in, ISS
- PKHD1 (PKHD1 ciliary IPT domain containing fibrocystin/polyductin): involved in, IMP PMID:32698519
- PPP1CB (protein phosphatase 1 catalytic subunit beta): involved in, ISS
- PTK2B (protein tyrosine kinase 2 beta): involved in, IBA; IEA
- TNN (tenascin N): involved in, IBA; IEA

Genes annotated directly: involved in, IEA (19):
FES, LAMA4, LAMA3, AGER, LMO7, EPHA8, A0A8I3NJU0, LAMA1, ABL2, CYTIP, CXCL8, NUAK1, CXCR3, CRKL, VTN, TNC, PTPRJ, GPR4, LAMA2

GO term: regulation of cell adhesion
Any process that modulates the frequency, rate or extent of attachment of a cell to another cell or to the extracellular matrix.
Identifier: GO:0030155
Parent terms: is a regulation of cellular process
Regulates: regulates cell adhesion
Child terms with annotated genes: negative regulation of cell adhesion (143); regulation of cell-substrate adhesion (100); regulation of cell-cell adhesion (251); regulation of cell adhesion mediated by integrin (20); positive regulation of cell adhesion (229); regulation of cell adhesion involved in heart morphogenesis (1)
